PMC12486367-Supplementary_Data2.pdf-162-GPBP1L1_GPBP1L1
Homo sapiens, Harmonizome dataset Rummagene Transcription Factor Associations 2026

Study: PMC12486367
Set type: transcription factor
Association: gene-transcription factor associations from automated text-mining of biomedical literature
Measurement: association by text-mining

Genes (59):
- ANKRD17 (ankyrin repeat domain 17)
- AP2B1 (adaptor related protein complex 2 subunit beta 1)
- ARFGEF1 (ARF guanine nucleotide exchange factor 1)
- ARID5B (AT-rich interaction domain 5B)
- ATAD1 (ATPase family AAA domain containing 1)
- ATP6V1A (ATPase H+ transporting V1 subunit A)
- BCAT2 (branched chain amino acid transaminase 2)
- BMPR2 (bone morphogenetic protein receptor type 2)
- CDC42EP4 (CDC42 effector protein 4)
- CLCN3 (Cl-/H+ antiporter 3)
- COL4A4 (collagen type IV alpha 4 chain)
- COPS2 (COP9 signalosome subunit 2)
- CYFIP2 (cytoplasmic FMR1 interacting protein 2)
- DDX59 (DEAD-box helicase 59)
- EEF1B2 (eukaryotic translation elongation factor 1 beta 2)
- FBXO25 (F-box protein 25)
- FRAS1 (Fraser extracellular matrix complex subunit 1)
- FTSJ1 (FtsJ RNA 2'-O-methyltransferase 1)
- H3C10 (H3 clustered histone 10)
- IARS2 (isoleucyl-tRNA synthetase 2, mitochondrial)
- KAZN (kazrin, periplakin interacting protein)
- KCTD15 (potassium channel tetramerization domain containing 15)
- KLRG2 (killer cell lectin like receptor G2)
- LNPEP (leucyl and cystinyl aminopeptidase)
- MAPK8 (mitogen-activated protein kinase 8)
- NCSTN (nicastrin)
- NFIX (nuclear factor I X)
- PAG1 (phosphoprotein membrane anchor with glycosphingolipid microdomains 1)
- PCDHGC3 (protocadherin gamma subfamily C, 3)
- PDCD6IP (programmed cell death 6 interacting protein)
- PEX13 (peroxisomal biogenesis factor 13)
- PPP2R3A (protein phosphatase 2 regulatory subunit B''alpha)
- PRKACA (protein kinase cAMP-activated catalytic subunit alpha)
- PTPN1 (protein tyrosine phosphatase non-receptor type 1)
- PUM2 (pumilio RNA binding family member 2)
- PYCR1 (pyrroline-5-carboxylate reductase 1)
- RALA (RAS like proto-oncogene A)
- RETREG2 (reticulophagy regulator family member 2)
- RNF103 (ring finger protein 103)
- SCGB1A1 (secretoglobin family 1A member 1)
- SIRT1 (sirtuin 1)
- SLC44A5 (solute carrier family 44 member 5)
- SMAD5 (SMAD family member 5)
- SMARCA5 (SNF2 related chromatin remodeling ATPase 5)
- SNX14 (sorting nexin 14)
- TMBIM1 (transmembrane BAX inhibitor motif containing 1)
- TOM1L1 (target of myb1 like 1 membrane trafficking protein)
- TRIR (telomerase RNA component interacting RNase)
- TTC28 (tetratricopeptide repeat domain 28)
- UBQLN1 (ubiquilin 1)
- UFSP2 (UFM1 specific peptidase 2)
- UQCRB (ubiquinol-cytochrome c reductase binding protein)
- UROD (uroporphyrinogen decarboxylase)
- USP11 (ubiquitin specific peptidase 11)
- UTRN (utrophin)
- VPS25 (vacuolar protein sorting 25 homolog)
- YKT6 (YKT6 vesicular SNARE protein)
- YME1L1 (YME1 like 1 ATPase)
- ZDHHC16 (zDHHC palmitoyltransferase 16)
